# mitotic nuclear membrane biogenesis

Organism: Candida dubliniensis CD36
Source: Gene Ontology annotations
Aspect: biological process
Evidence codes: IEA electronic annotation

A process in which the nuclear inner or outer membrane is synthesized, aggregates, and bonds together during mitotic nuclear division.

Genes annotated directly: acts upstream of or within, IEA (5):
- ACC1 (acetyl-CoA carboxylase)
- CD36_15730 (diacylglycerol kinase)
- CD36_72380 (bifunctional diacylglycerol cholinephosphotransferase/ethanolaminephosphotransferase)
- FAS2 (trifunctional fatty acid synthase subunit)
- SKP1 (SCF ubiquitin ligase subunit)

Identifier: GO:0101026
Synonyms: nuclear membrane biogenesis involved in mitotic nuclear division
Parent terms: is a membrane organization; is a nuclear membrane biogenesis; is a mitotic cell cycle process; part of mitotic nuclear division
